Ganglioside GT2 (d18:0/22:0)
Homo sapiens, Harmonizome dataset HMDB Metabolites of Enzymes

Link: http://www.hmdb.ca/metabolites/HMDB12029
Set type: metabolite
Association: protein-metabolite associations by manual literature curation
Measurement: association by literature curation

Genes (39):
- B3GALT5 (beta-1,3-galactosyltransferase 5)
- B3GNT5 (UDP-GlcNAc:betaGal beta-1,3-N-acetylglucosaminyltransferase 5)
- CD1A (CD1a molecule)
- CD1B (CD1b molecule)
- CD1C (CD1c molecule)
- CD1D (CD1d molecule)
- CD1E (CD1e molecule)
- CPTP (ceramide-1-phosphate transfer protein)
- GBA2 (glucosylceramidase beta 2)
- GBGT1 (globoside alpha-1,3-N-acetylgalactosaminyltransferase 1 (FORS blood group))
- GLTP (glycolipid transfer protein)
- GLTPD2 (glycolipid transfer protein domain containing 2)
- GM2A (ganglioside GM2 activator)
- GPAA1 (glycosylphosphatidylinositol anchor attachment 1)
- LBP (lipopolysaccharide binding protein)
- NPC2 (NPC intracellular cholesterol transporter 2)
- PIGA (phosphatidylinositol glycan anchor biosynthesis class A)
- PIGB (phosphatidylinositol glycan anchor biosynthesis class B)
- PIGC (phosphatidylinositol glycan anchor biosynthesis class C)
- PIGF (phosphatidylinositol glycan anchor biosynthesis class F)
- PIGG (phosphatidylinositol glycan anchor biosynthesis class G (EMM blood group))
- PIGH (phosphatidylinositol glycan anchor biosynthesis class H)
- PIGK (phosphatidylinositol glycan anchor biosynthesis class K)
- PIGL (phosphatidylinositol glycan anchor biosynthesis class L)
- PIGM (phosphatidylinositol glycan anchor biosynthesis class M)
- PIGN (phosphatidylinositol glycan anchor biosynthesis class N)
- PIGO (phosphatidylinositol glycan anchor biosynthesis class O)
- PIGP (phosphatidylinositol glycan anchor biosynthesis class P)
- PIGQ (phosphatidylinositol glycan anchor biosynthesis class Q)
- PIGS (phosphatidylinositol glycan anchor biosynthesis class S)
- PIGT (phosphatidylinositol glycan anchor biosynthesis class T)
- PIGU (phosphatidylinositol glycan anchor biosynthesis class U)
- PIGV (phosphatidylinositol glycan anchor biosynthesis class V)
- PIGW (phosphatidylinositol glycan anchor biosynthesis class W)
- PIGX (phosphatidylinositol glycan anchor biosynthesis class X)
- PIGY (phosphatidylinositol glycan anchor biosynthesis class Y)
- PIGZ (phosphatidylinositol glycan anchor biosynthesis class Z (Gwada blood group))
- PLEKHA8 (pleckstrin homology domain containing A8)
- PLEKHA8P1 (pleckstrin homology domain containing A8 pseudogene 1)
